# Abnormal Circulating Hormone Level MP:0005418

Organism: Mus musculus
Source: Enrichr library MGI Mammalian Phenotype Level 4 2024
Set type: genes associated with a phenotype
Resource: http://www.informatics.jax.org/

Genes (41):
- Ahr (aryl-hydrocarbon receptor)
- Aldh2 (aldehyde dehydrogenase 2, mitochondrial)
- Avp (arginine vasopressin)
- Bbs4 (Bardet-Biedl syndrome 4)
- Bcat2 (branched chain aminotransferase 2, mitochondrial)
- C1qtnf9 (C1q and tumor necrosis factor related protein 9)
- Cavin1 (caveolae associated 1)
- Crh (corticotropin releasing hormone)
- Cyp11a1 (cytochrome P450, family 11, subfamily a, polypeptide 1)
- Drd2 (dopamine receptor D2)
- Ffar1 (free fatty acid receptor 1)
- Fto (FTO alpha-ketoglutarate dependent dioxygenase)
- Gnrhr (gonadotropin releasing hormone receptor)
- Gpr142 (G protein-coupled receptor 142)
- Gpr26 (G protein-coupled receptor 26)
- Gprc6a (G protein-coupled receptor, family C, group 6, member A)
- Grem2 (gremlin 2, DAN family BMP antagonist)
- Grn (granulin)
- Hif1an (hypoxia-inducible factor 1, alpha subunit inhibitor)
- Igf2 (insulin-like growth factor 2)
- Igf2r (insulin-like growth factor 2 receptor)
- Ildr1 (immunoglobulin-like domain containing receptor 1)
- Inhba (inhibin beta-A)
- Irs2 (insulin receptor substrate 2)
- Lep (leptin)
- Maoa (monoamine oxidase A)
- Mboat4 (membrane bound O-acyltransferase domain containing 4)
- Ncor2 (nuclear receptor co-repressor 2)
- Pde3b (phosphodiesterase 3B, cGMP-inhibited)
- Pnpla2 (patatin-like phospholipase domain containing 2)
- Prkaa1 (protein kinase, AMP-activated, alpha 1 catalytic subunit)
- Prkg1 (protein kinase, cGMP-dependent, type I)
- Sertad2 (SERTA domain containing 2)
- Sik3 (SIK family kinase 3)
- Slc16a2 (solute carrier family 16 (monocarboxylic acid transporters), member 2)
- Slc5a1 (solute carrier family 5 (sodium/glucose cotransporter), member 1)
- Socs2 (suppressor of cytokine signaling 2)
- Thrb (thyroid hormone receptor beta)
- Tmem174 (transmembrane protein 174)
- Tsc22d3 (TSC22 domain family, member 3)
- Zeb1 (zinc finger E-box binding homeobox 1)
